Organism: Homo sapiens
Source: ChEA3 tissue library, other lower GI
Content: genes co-expressed with the factor in samples of this tissue

Co-expressed genes (300):
REST, ZNF43, PHIP, SCAF11, CEP83, CEP97, ZNF737, HAUS3, CCDC66, PAPOLG, ZFYVE16, SUV39H2, USP37, ZNF678, ZNF93, KRR1, ZMYM1, DTWD2, RUFY2, TYW5, RBM41, KIF2A, ZNF546, HACE1, RFX3,
AGO3, ZNF260, CEP85L, N4BP2L2, MTBP, PIAS2, RO60, RP11-255H23.2, MRPL42, ALG10B, ZNF780A, EFCAB13, ZNF197, ATRX, ASB4, NAA15, ICE2, ZNF780B, PTPN4, SCAI, ZNF441, DNM3, GPR137C, ZNF708, ZBTB37,
ZNF680, TRIM33, PTBP2, NPAT, ZNF17, EVI5, ANKRD26, CTDSPL2, PHF6, GTPBP10, NAA25, FZD3, OTUD6B, SLC39A10, ZNF287, MMS22L, ZNF85, BTBD8, BDP1, ZNF431, ZNF148, ZNF37A, ZNF675, TAF1B, CARF,
TRIM13, EFCAB7, SP4, HOOK3, TAS2R19, PPIP5K2, PRKAA2, ZNF254, VMA21, RIF1, SLFN12L, MTMR9, CLOCK, G2E3, U2SURP, NSD3, ZNF439, KIAA0586, PUS7L, ZNF626, ZNF268, DHX36, VNN3P, AMER2, ZSCAN30,
WNK3, KLHL7, ZNF253, POLE2, ZNF480, ANKAR, RGS17, OR11A1, CHML, XRCC2, ZNF470, LCLAT1, GGNBP1, RASA2, HBS1L, ELF2, CLK4, SMC6, RFTN2, CCNT2, CFAP69, TRDMT1, ATAD2B, RC3H1, MPHOSPH9,
DGKH, IPO11, CEP57L1, APPL1, KLHL28, PHC3, ABI2, FER, ORC2, TOGARAM1, AL596220.1, GMPS, AEBP2, FAM185BP, DBT, TRNT1, TMTC3, ZNF721, GVQW1, ODF2L, ZNF257, ZDHHC15, HOMER1, KRIT1, EIF4E,
GPBP1, TEX35, ZNF354C, DCAF10, PCM1, TAS2R14, FBXO22, HECTD2, ZNF573, CENPI, ARID4B, RUFY3, TRIM23, LECT2, BCLAF1, ZNF667, KTN1, ZFAND4, ZNF493, FANCM, SLFN12, THOC2, LDHAL6CP, ZMYM5, TAS2R20,
ZNF184, RBM26, ZBTB41, TAPT1, TAS2R64P, BRWD1, HERC4, MTX3, ZNF420, ETAA1, BNIP3P26, PGBD2, MATCAP2, RICTOR, SMU1, ZNF121, SMARCAD1, KCNV1, PDE6C, ZFP1, QTMAN, APLF, ZNF507, ZNF24, ODR4,
HTRA4, PTAR1, AC007000.10, TAS2R31, ZNF571, NHLRC2, PCNX4, SOCS4, CCDC125, GEN1, ZPBP2, ZNF484, ZNF782, ZNF84, DCP2, ZNF37BP, CNOT7, CACUL1, ZNF180, ZNF607, ZFP30, DNM1L, TMEM184C, ZNF654, CDH12P2,
ZNF107, ZNF559, DNAJB14, BNIP3P40, RP11-342L8.2, TTC3P1, CEP290, WFDC11, ZNF432, SPRY3, HAUS6, TMEM33, JMY, CEP43, ZNF709, MIB1, TMEM106B, SHPRH, RCHY1, AC000367.1, TASOR, CBR4, LTN1, ZNF644, HFM1,
GCFC2, RP5-864K19.6, RP11-313J2.1, UBA6, WDR36, E2F5, QTRT2, KRR1P1, MYEF2, DZIP3, RBBP8, TSNAX-DISC1, ZNF280D, UBXN2B, AC026348.1, PARP11, KANSL1L, USP48, MLH3, PIK3C2A, DHX40, ZNF639, ZNF510, DNTTIP2, GNPDA2,
NAPG, ZFP28, ZNF714, TRIP11, AACSP1, ICA1L, ZNF451, AC073052.1, TRMT11, DIS3, ZNF638, RP11-568G11.4, TTC33, AASDH, SFT2D2, MRE11, ELP2, PRPF40A, WDR35, LCA5, MANEA, SRD5A1, NRG4, PIBF1, RBL1

Transcription factor: ZNF568 (zinc finger protein 568)
